Stage 0 Skin Melanoma
Homo sapiens, DisGeNET, all sources

UMLS: C0346040
Class: Neoplastic Process

Score below 0.1, mostly text-mined (21):
CDKN2A, MLANA, NRAS, SOX10, RTL1, CCND1, BRAF, CCN2, TYMP, GPC3, IL10, MDM2, MITF, OGG1, PTEN, TP53, SCO2, NES, P2RY12, MIR211, H3P10
